Organism: Homo sapiens
Source: Harmonizome dataset HMDB Metabolites of Enzymes
Set type: metabolite
Association: protein-metabolite associations by manual literature curation
Measurement: association by literature curation

Genes (34):
APOA1 APOA4 APOA5 APOB APOC3 APOE CD36 CEL CES1 CETP CPT1A CPT1B CPT2 DGAT1 DGAT2 LIPA LIPC LIPE LIPF LIPG LPL MGLL MOGAT1 MOGAT2 MOGAT3
MTTP P4HB PLB1 PNLIP PNLIPRP1 PNLIPRP2 PNPLA3 PNPLA4 SLC27A1

Gene set: TG(18:0/18:4(6Z,9Z,12Z,15Z)/18:3(9Z,12Z,15Z))
Link: http://www.hmdb.ca/metabolites/HMDB45336
